GREPAFLOXACIN
Homo sapiens, Probes & Drugs

Targets (5):
- GYRA: inhibitor
- GYRB: modulator
- HRH3 (histamine receptor H3): biochemical pActivity 5.37
- KCNH2 (potassium voltage-gated channel subfamily H member 2): biochemical pActivity 4.3; cellular pActivity 4.2
- PARC: inhibitor
